Organism: Danio rerio
Source: FishEnrichr library GO Molecular Function 2018
Set type: genes annotated to a Gene Ontology molecular function

Genes (77):
adprh, als2a, ankrd27, bicdl1, bicdl2, clec16a, dennd1a, dennd1b, drc4, evi5a, evi5b, grtp1a, grtp1b, hace1, llgl1, llgl2, mlpha, mlphb, myripb, rab11fip1a, rab11fip1b, rab11fip2, rab11fip3, rab11fip4a, rab11fip4b,
rab11fip5a, rabgap1, rabgap1l, rgp1, rims1b, rims2a, rims2b, rims3, rims4, sgsm1a, sgsm1b, sgsm2, sgsm3, si:ch211-106h4, si:ch211-235m3, si:ch211-239f4, si:ch211-266k8, si:dkey-151m15, si:dkey-238d18, si:dkey-76b14, si:dkeyp-19e1, stxbp5a, stxbp5b, stxbp5l, tbc1d1,
tbc1d10aa, tbc1d10ab, tbc1d10c, tbc1d12a, tbc1d12b, tbc1d14, tbc1d15, tbc1d16, tbc1d17, tbc1d2, tbc1d20, tbc1d22a, tbc1d22b, tbc1d25, tbc1d2b, tbc1d30, tbc1d4, tbc1d5, tbc1d8, tbc1d9, tbc1d9b, tbck, usp6nl, vps52, yipf1,
yipf2, zgc:63863

Gene list: Rab GTPase binding (GO:0017137)
